# dUDP biosynthetic process

Organism: Candida albicans SC5314
Source: Gene Ontology annotations
Aspect: biological process
Evidence codes: IBA biological aspect of ancestor

The chemical reactions and pathways resulting in the formation of dUDP, deoxyuridine diphosphate (2'-deoxy-5'-uridylyl phosphate).

Genes annotated directly (1):
- CAALFM_C111790WA (bifunctional thymidylate/uridylate kinase): involved in, IBA

Identifier: GO:0006227
Synonyms: dUDP anabolism; dUDP biosynthesis; dUDP formation; dUDP synthesis
Parent terms: is a deoxyribonucleoside diphosphate biosynthetic process; is a pyrimidine deoxyribonucleoside diphosphate biosynthetic process; is a pyrimidine deoxyribonucleotide biosynthetic process; is a dUDP metabolic process
